Organism: Mus musculus
Source: miEAA, GO Annotations indirect mature

microRNAs (10):
- mmu-miR-125b-2-3p
- mmu-miR-141-3p
- mmu-miR-17-5p
- mmu-miR-181a-5p
- mmu-miR-340-5p
- mmu-miR-344d-3p
- mmu-miR-344e-3p
- mmu-miR-375-3p
- mmu-miR-410-3p
- mmu-miR-5101

microRNA set: regulation of translation at postsynapse (GO:0140245)
